# HCC1534

Organism: Homo sapiens
Source: Harmonizome dataset Klijn et al., Nat. Biotechnol., 2015 Cell Line Gene Expression Profiles
Set type: cell line
Association: gene-cell line associations by differential expression of gene across cell lines
Measurement: gene expression by RNA-seq

cell line derived from lung (Klijn et al., Nat. Biotechnol., 2015)

High expression (775):
CNOT11, MEIOB, CCDC102A, LOC100507002, DNPEP, SAP25, GTF3C6, PLAGL1, GRIP2, CKB, OSGEP, ATE1OSP, PHACTR2, LOC654342, SYNE1, CENATAC, GPAT2, HDGFL2, CEP43, ARHGEF18, FAHD2CP, ARID3B, OSBPL10, FZD7, ATE1,
ZFAND2A, COL7A1, RIC8B, NUDC, BCL6B, ZNF764, ANKRD33B, DIXDC1, GTF2F1, KIF17, KREMEN2, HSF1, RNF26, ZFR2, ZNF268, LOC100287944, LMAN2L, TP53TG5, ADRM1, TTYH1, CILP2, HAPLN3, RAET1E-AS1, WDR19, C8orf58,
TP53I3, PITPNM1, DHX37, PLK1, CACNA1G, STAG3, NOC4L, JCAD, SNX3, MIIP, GLYR1, KLB, LRP11, NME6, EPB41L2, CCDC183, SGK2, UTRN, APBA3, ERAL1, KLHL5, PCSK4, RND2, TERT, SPHK1,
LMCD1, BEND3, ARID1B, ISYNA1, LTV1, METTL17, ARID3A, KATNB1, GTPBP4, TBKBP1, SNAI1, DAPK3, SEPHS2, MATN1, ASXL1, CRY1, MRPL18, BCL9, TRIP10, SIK3, AMPD2, FBXL19, CASTOR3P, PPT2, LGALS8-AS1,
CLTB, ITGAV, PRSS23, SEMA6B, KCMF1, FAM222B, E2F5, TTLL4, NSFL1C, GTF2H4, POLDIP2, CCDC86, NEK10, TTC4, APEX1, NEU1, RTBDN, AARSD1, LY6K, FGF11, TACC2, RAC3, POFUT1, GSTP1, FZD5,
LOC100507547, MROH7-TTC4, IGF2BP2, SETD1A, R3HDM1, FAM241B, GLTPD2, MIS18A, LOC100129215, CFAP43, CCDC183-AS1, MTG1, APOE, MRS2, PSMD1, ZC3H3, NYAP1, LTB, FBXO2, F2RL1, FURIN, LOC100288181, CCDC9, DPCD, XXYLT1,
ABCC6, FZD4, TSPAN15, ARSB, MICB, SYS1, RFC1, EBNA1BP2, ACHE, PERP, OBSL1, IGF2BP1, SOD1, ARHGAP17, AGFG2, PDE4C, ETFA, ZBTB2, UBE2K, PHB1, DHX38, RIPK4, WDR38, HIP1, FGFBP3,
TBC1D8, TNIP1, HIKESHI, QRSL1, ANKRD53, INPP5A, DCTPP1, SVIL, PTPN23, PBX2, FAM43A, CCNYL1, MXRA8, C5orf15, PPT2-EGFL8, KIAA1143, RASL11A, NFKB2, ZFP64, COA7, APOC1, CLPTM1L, ARL6IP6, CRYBG2, DFFA,
PSTK, PHF10, RIPK2, STIP1, ATAD3A, TMEM220, EEF2KMT, HYAL2, ABCD3, FKBP1B, DLAT, DRC8, TARBP2, TTLL9, CCNB1, CD24, ATAD3B, PFKP, RARS2, TOE1, RAB34, UBFD1, IER3, RHOU, LRRC20,
CMTM8, PHF12, POTEKP, ZNF358, AZI2, BATF3, LRP4, IFNAR2, PLIN3, RERE, NCOA5, GREB1L, HIC2, DOK4, ZNF747, NFKBIL1, MFHAS1, SELENOM, LOC100507033, ADGRG2, VTN, KIF3B, SCAP, NSMCE4A, MPZ,
PIGS, PDPR, MIR3656, NUAK1, SDC4, YJU2, MSRB1, BLMH, RRP12, SOCS2, ACTA1, ZBTB40, RRP1, NR6A1, PRKAR2A, RRP9, TRNP1, URB1, SPAG7, DCUN1D5, DDX54, GBF1, PHLDB1, JAM3, LRP4-AS1,
RSPH3, HPD, ORC1, CASKIN2, YBX2, ABCC2, NFKBIE, H19, SIK2, SLC26A1, PES1, GXYLT1, LOC389831, CLU, DUS3L, PDHB, CDK20, ME1, ABCB6, EMC1, CTSV, TAF6, TCP1, BAP1, SORBS3,
HSPB6, NFU1, BMP6, ZNF488, ZNF689, NFAT5, UBR4, YAP1, ABT1, OCLN, ARSK, ROPN1L, C12orf75, NAGPA, TCF7L1, UGDH, TMEM167A, AFG1L, FHL3, TMED1, ADAMTSL4, LARP4, RABL6, LOC440028, GOLIM4,
CCDC17, PLD3, PAWR, SCUBE3, ATG5, MIR1825, FGFR4, CEP126, BCAS4, SYNPO, CWC15, RASGRF1, NFE2L1, LOC100288162, PTPRN, EXOSC7, MED13L, ZMYND8, TMED5, MX2, MAP3K14, SUSD5, C12orf43, SYCP2, TUBB2A,
MAP2K6, EZR, GLT8D2, QPRT, ZFYVE26, ID3, LYPLA2, BRD9, ZC3H12B, DPF2, DOCK1, ZBTB17, RFX1, HOMER1, KIFC3, ZNF702P, SLC35A4, NBPF14, RPL9, OAZ3, RSPRY1, ZNF608, JAK1, ALDH16A1, ZBED3,
STAT4, ZNF467, ULBP3, ZNF532, AFDN, MERTK, SORBS1, CSRP2, LOC401068, OSGIN1, TMEM135, ZC3H7B, DYNLL1, ZDHHC18, ZFR, RELB, CFAP298, GNAL, SPNS1, RBM19, CHFR, CP, RND1, IGFBP7, PSMB1,
AKT1S1, SPATA17, PHTF1, ABCA17P, IL27RA, CCDC137, POLR2C, DNMT3B, CSPG5, SQOR, MRPS6, PCID2, IL32, KLHL31, ADI1, NPRL3, NME4, HIGD1A, ZWINT, INAVA, POGLUT3, PRX, HMBS, STAT1, FBXO27,
C2orf72, MTFP1, HNF1A, XKR8, MAML3, RNF216P1, CBX1, UPP1, GLYCTK, CNNM2, CHORDC1, SPINDOC, PIGZ, TMEM65, MTHFD1L, FRAT1, GPATCH3, CWC27, DPH3, CDRT4, VSIG10L, NFKBIB, MIR4775, MAP3K7, SYNGR3,
CABYR, LGALS8, NDUFAF2, PAQR5, VMA12, NELFE, ENO1-AS1, LOC100506023, IBTK, CCDC12, CPSF1, SH2D5, TVP23C-CDRT4, VPS33A, GABPA, DDX27, PRECSIT, S1PR2, USP2-AS1, PLAGL2, ADD3-AS1, RGS20, GPC2, RAET1K, MAP2K2,
CUL4A, L3MBTL1, JPT2, TIPE1, ZNF579, HDDC2, MAMDC4, HIVEP2, NR2F6, CDK2AP2, MEIOC, SLC9D1, B4GALT5, NBR1, DNAH5, GLI1, PRR22, PPP4C, RRP7A, SUPT6H, CSGALNACT1, LRRC47, TXNRD2, LARS2, PNO1,
CNKSR3, MTOR, UBXN11, MDN1, VWCE, CEP164, RSPO1, ERICH6, PTGR1, OBSCN, TBP, ERCC8, MMP25, SHISAL2B, PTPRF, COXFA4L3, TM9SF4, PIK3AP1, UBXN1, TSNAXIP1, PFN4, CCDC90B, TFB1M, UBL7, AKIRIN1,
KCNC4, GNL1, BRPF3, SUMO3, CFAP57, POC1A, WNT2B, IFRD2, TOMM40L, CCNJL, FTL, TNS3, HSP90AB1, DNAJB6, CIAPIN1, TGFBR3, PACS1, TMEM141, DCTN1, SIDT2, TMCO6, PSMB2, CEP57L1, PWP1, ANGPTL4,
ZSCAN5B, RCOR2, ITGA2B, JAKMIP3, UBE2E2, LAPTM4B, HEATR1, PSMD4, QRICH2, SMYD5, PDCD5, KRT18, NDRG4, AJM1, FOXD2, SLC13A3, MRPL9, AGMAT, LTBP4, RNF25, PSMA5, PGM1, TAGLN, ELK3, SMARCAL1,
VTA1, SRXN1, MRPL10, GPX3, KNOP1, ENKD1, BEGAIN, RTKN, WNT10B, TMEM160, BOP1, FAM86C1P, MAMSTR, PLCD1, XPR1, NPAS1, ESPL1, NLN, NOL7, SFMBT1, MC1R, SYNJ2, ANGPT2, CDC14A, GM2A,
MUTYH, TRAPPC4, SLC5A3, SLC35D2, ENKUR, NES, HSD17B14, KASH5, EGFL8, PPIL4, CNN1, E2F6, TPM1, CPM, MROH8, SLC39A14, LOC145694, CHDH, PEX10, IL11, STARD3NL, JPH3, KRT8, COTL1, FTH1,
NAALAD2, PRR5, NIP7, BAMBI, BIRC3, ZNF593, NUP153, CUTC, TMEM205, DDX10, POLR1A, FCHO1, SPAG5, FUCA2, PARD6B, MTX1, YPEL2, NAXD, MRPL2, MIR3661, BIRC2, KPNA2, UBE3B, RIPOR3, CCDC71,
RRAS, EPAS1, EIF5A2, ATP11A, SF1, SLC25A24, C3, CCT3, RAD54L, FBXO17, B3GNT7, ZDHHC14, PIAS4, COL18A1, TNXB, DIMT1, SYNM, MED8, GCN1, ACTR8, CZIB, MPP2, PPM1M, TRIM9, HYOU1,
RTN4IP1, ZNF391, MEST, FBXL19-AS1, FBXL12, ENO3, RFWD3, ARID1A, COL2A1, SMARCD1, SCAF4, LOC145837, MFGE8, BAG2, RANBP1, FLNC, ITSN1, AFG2B, CFAP73, TPD52L2, SEMA4G, CRYZ, TRABD2A, DDX19B, GCNT2,
AFMID, ATP9A, ANKRD40, CFAP263, CTNNBL1, MFAP2, TNFAIP1, NID2, IL17RB, TNIK, STRIP1, DDAH2, FRAS1, PKP4, COL5A3, FNIP2, EXOSC10, CDT1, MRTFA, ZSWIM5, VKORC1L1, NUCLEOLIN, ISOC1, CDC34, MPC2,
FBXO36, ZW10, LAMB1, DDX19A, LTBP2, KAT7, SLC36A1, WDR35, ZSCAN5A, OLFML2A, NRAS, SETD9, FBXO44, NDE1, DNAH3, ADNP2, PROCA1, XAB2, MAP3K8, NPEPL1, MAPK15, UBQLN4, KLHL35, EPOR, CFD,
TPX2, TUBB2B, THBS4, KATNIP, CACHD1, ATF3, EBAG9, CHLSN, NPHP3, RBPMS, MIR4745, IFNGR2, SLC25A18, CADPS2, MRPS9, TIMM13, USB1, MAST1, RAB23, TSR3, COL11A2, FES, CD14, SLC2A4RG, CELF5

Low expression (800):
GUSBP11, SMARCB1, CABIN1, DDT, DDTL, LOC100652894, C1orf74, MIF-AS1, ZNF333, ZNF484, CARD8, KEAP1, RPSAP9, MIF, RGL4, BCLAF3, NT5C, TPRA1, SEC22A, CARD8-AS1, BRD1, FBXL20, KCNIP4, FBXL5, NSUN3,
PRR34, SUSD6, H2BC6, PACRGL, ZNF524, MOAP1, LYSET, FBXO33, CNTRL, METTL15, WDR5B, NABP2, ZNF410, LOC440434, EFL1, C2orf42, HNRNPH2, STIM2, RBPJ, PTRH2, CUX1, USP22, TBL1XR1, SBF1, PRR34-AS1,
LOC728323, MIR616, VEZF1, ZNF552, RNASEL, PSMA3-AS1, PHF2, FBXL3, SLC41A3, ZNF175, MSL2, TMEM60, RPL36A-HNRNPH2, SUSD2, ATAT1, TRIM52, PIBF1, ABTB1, ZMAT3, MYPOP, FAM174C, SOCS7, DYNLL2, TMEM203, ZNG1B,
SSR4, AASDH, H1-4, DHRS11, ZNF490, CYB561D1, NUP50-DT, AFTPH, DPM3, ABHD17B, THOC7, ANAPC4, ZNF776, PPM1A, UBXN4, PIGY, UBL4A, ZNF275, HARBI1, MLX, TBC1D3, RABGGTA, PRAF2, NOX1, ZBED5-AS1,
MSMO1, CLN5, MIRLET7BHG, SH3GLB2, TBC1D19, ZNF284, EFCAB10, STRADA, POMZP3, MAU2, SERPINE3, DIS3, TMEM165, FUT2, ZBTB25, MMUT, C9orf85, SUMO1P3, UQCC5, RPS27L, BCDIN3D-AS1, TAPT1, AGPAT3, ZNF587, C3orf49,
RETREG3, CHMP2A, DHFR2, GIN1, TINF2, RALGDS, MTMR1, ZNF148, ZNF805, ZBED8, UBE3A, YWHAG, SNORA53, TOR1A, C4orf33, BBLN, SMIM26, PPP1R15B, VPS13C, MIR4647, TERF2IP, ZBTB6, TDRD3, PNPLA8, RBM41,
H2AC20, TRIM52-AS1, DCAF16, PSMG2, TRIM38, BCDIN3D, TPM4, TMEM129, WDR45, GLIPR1L1, C6orf47, VASH2, LINC01560, ZBTB26, CEND1, TAS2R68P, TMUB2, NDUFA1, STX17, C1GALT1C1, NAPG, ZBTB33, GPN2, TUT7, ACSL1,
IRAK4, NAXE, DHX15, THAP6, PI4K2B, FZD1, LOC286437, PRKAG1, MYO1G, TRPT1, USP20, PEX39, DBR1, NUDT22, MIR4315-1, ILF3-DT, ZNF132, ZBTB11, ZNF79, SMARCD2, NUDT4B, ARL8A, WDR76, FCMR, FLJ42351,
NUP50, TSTD2, GLMP, FMO4, FHIP2A, LOC100506551, MBNL1, URGCP, ATR, KBTBD4, IGBP1, ZDHHC13, BCL2L15, SNORD18C, THAP5, CREBRF, TBC1D23, ARL13A, TAS2R14, JMJD8, RNF41, BAZ1A, MLLT6, H4C16, ETFRF1,
NCK1, SETD6, LOC283588, DCAF7, EML5, NAPEPLD, PUDP, RNF113A, CCER2, SPG21, ACYP1, SNORD67, H2BC21, ZBTB43, MIEN1, TMEM80, GTSE1-DT, ACTRT3, TMEM70, RBBP7, LETM2, ETFBKMT, LOC100506518, NR3C2, INTS6-AS1,
THTPA, ARRDC1, ZNF169, SMDT1, BDNF-AS, MED13, CAMTA2, ZNF75D, RAB9A, KIF27, LOC100505870, FBXW2, CIRBP-AS1, SCAND2P, FREY1, SKA2, TRIB3, FAAP24, TCEANC, ABHD10, ZBTB41, ZNF189, INTS2, TRAF6, RINT1,
UBE2W, PITPNA-AS1, ELK4, EPHA4, GSEC, SENP7, CLTC, ENG, SNORA3B, MZT1, RHBDL2, MYG1, MYCBP2, MIR4712, HPCAL1, PDIK1L, PPP6C, PTPRE, POLH, LNX1, ALG13, BNIPL, SAMD9, PCMTD1, SELENOO,
RAD51C, PPP6R2, C7orf25, LRRC75A, ZNF615, SLC25A36, MTMR6, ZNF780B, ZBTB3, PPIEL, INE1, DTX2, GABPB1-IT1, RBM4B, ZXDC, ZBED5, ZNF350, KLHL42, TREX1, PSEN1, MBD4, KLHL3, ZNF585A, KLHL28, COX7B,
CYP3A5, INTS6, FASTKD5, AP5M1, OSGEPL1, METTL14, DPM2, NAPA-AS1, HAUS3, C21orf91-OT1, MFSD6, USP25, H2BC18, SNORD119, PGAP3, TMEM243, SLC26A5, SERINC4, ALPK1, ETV2, RFK, SNORD59A, ANKRA2, SMIM29, KLHL11,
CASP4, ZNF41, C8orf44, SLC39A13, BRIP1, LITATS1, SLC10A5, MSL1, TMEM62, SDCBP2-AS1, SIAH2, RAB14, SH3BP2, ZBED11, C21orf91, ZNF791, FAM133B, SENP8, XIAP, TMEM260, GTPBP10, ZFP62, LOC90834, DPH6, YPEL3,
PLXNA2, ZNF223, BBS2, NSUN5P2, ZNF862, GBP2, MLANA, H1-2, ZNF674-AS1, AKAP17A, CNOT2, RHOT1, LEAP2, TAB3, TRMT2B, PRO0611, NDUFAF5, ZNF506, EIF4E3, DENND1B, TRABD, PABIR1, LOC171391, PEX12, NDUFB1,
CDPF1, IL10RB, GABARAPL2, ZNF121, MCTS2, CDC42EP3, SLC12A6, TMEM187, TMEM68, BORA, CBLL1, DENND4C, MIR4657, COPB2, SLC16A4, ZNF557, MED21, WFDC21P, RBM48, LOC143666, INSIG1, LOC100130705, SEC24B, LOC100129216, BCR,
TRMO, NKRF, XRN1, RPL10, CD47, TMOD1, C6orf89, PAXIP1-DT, TAF1L, GSK3B, TANK, FBXO22-AS1, FBXO22, LIPT1, SHLD1, H2AC6, MAX, MBNL1-AS1, ZNF586, H4C8, SPG11, MIS12, HIGD2A, SPTLC2, AP5S1, NHS,
PCNP, ZFAND6, METTL4, DENND6B, ZNF460, MKKS, RPS10P7, AMY2B, IDH3G, BAG5, DET1, PUM2, LOC100133091, GPI, DPYD, LOC100128361, MTIF3, STAG3L2, ANKRD19P, HEATR6, POLR1E, LIN7B, ABI3BP, USP38, SNORA13,
RPS4X, PPARA, H2BC17, LCORL, ZCCHC4, RAB28, TBC1D2B, RASGRP4, TRAK1, ZNF880, SLC35A5, SOCS4, ZNF830, CXorf38, KATNBL1, CARD6, H2BC4, TRIM69, DENND4A, PIK3R4, SNORD88C, SIRAL2, ATXN10, COX6B1, SLC71A2,
TGM1, GOLGA6L5P, LOC100506562, FAM120A, SNORD1A, LOC100288842, CHURC1, ESCO1, TRIM68, ACLY, SIRT2, ADAM15, PIM3, SPATA9, UBQLN2, RAB2B, SLC25A53, MED14, YY2, SNORD36A, NCBP1, MCTS1, ALDH3B1, H2BC13, TNFRSF18,
TZMP1, SMC5, PET100, SRR, GCNA, USP8, ARL6, RMC1, NSDHL, HSPBAP1, PRDM10, ZNF614, GOLGA1, SNORA5B, INTS14, SLC35E1, LOC100289097, AKAP11, LRRC23, PKLR, APPBP2, COASY, RRAGA, EZH1, RPS6KA5,
CDC26, MGC16275, ZNF280C, PYROXD2, PLXNB3, PIN4P1, SRPRA, SPIN2A, GPX1, TUBGCP4, ZNF449, LOC100288846, GYS1, TXNIP, SNORD24, VPS50, POLN, MTERF1, GMPR, XBP1, ALDH8A1, SNORA3A, MIR555, APIP, IGIP,
ERI2, RRM1, TMTC2, LPAR5, TMEM44-AS1, CAPS2, NANP, TCEAL3, LIG3, TRIM32, KRABD2, ZNF548, POU5F1, EGF, SH2B2, UBE2A, RSBN1L, NRIP2, TMEM186, SLC35B2, LOC100505932, NUP85, PRMT9, SNORD36C, TCEAL1,
NDUFS7, COX8A, GSAP, BMAL1, ZNF18, UIMC1, ABHD17C, ZNF146, FBXO8, IKBKB, H2BC7, SLC25A40, ZNF230, ZNF587B, VPS33B, DNAJC27, SNORD95, CDKN2D, ZNF337, ZSCAN29, P4HTM, ASB7, ISY1, SERGEF, DTX3,
PRPS2, ZNF654, CCDC71L, C1orf162, ADPRM, LOC100270804, SCRN3, SCARNA22, HERC3, H2AC17, VAMP2, ATG4D, NFE2, CRYGS, SNORA31, PPA2, ZKSCAN8P1, CHKB-DT, TRIM22, WDR44, SCAI, PIM2, PHOSPHO2, AMMECR1, TKTL1,
TIFA, AK1, GZF1, UBA1, COX14, NACA2, MLH3, TAFAZZIN, ZNF81, FAM3A, MALAT1, CNTD1, JTB, GTF2IRD1P1, IKZF4, LINS1, BCAT2, IER2, PCGF1, ZNF446, PARP16, IQGAP1, ANAPC13, RAD51-AS1, CNOT6L,
CD55, ZXDB, DHX58, ZFAND5, ZNF564, ANP32AP1, TRMT10C, SMU1, CGGBP1, RABL3, EIF2A, TMLHE, MIR937, SMG1P7, SPIN2B, RAB24, LPAR6, ITPKB, IDH3A, PRKDC, SHC4, LOC100507316, MOSPD2, HDDC3, FNBP4,
APEX2, ENOX2, TSLIG3C, SEC16A, INVS, UHMK1, SH3BGRL, TENT2, LCTL, FLJ44635, NR1H2, DMAC2L, TADA2B, ZNF565, PFKM, SNHG21, VDR, ASB8, DKFZP586I1420, TAS2R19, ZNF770, SNORA65, PMS2CL, COPG1, METTL18,
N4BP2L2-IT2, SETX, CFAP157, MIR4315-2, HSD17B7, MAP3K13, ZNF398, OMA1, ING4, INPP4B, RMND5B, GRAMD2A, CSNK1G1, RFTN2, ABHD14B, FLOT1, FLT3LG, SNORD97, BRD10, LOC100131691, PPP2R5C, PNRC2, NECTIN4, CCDC175, MT-TN,
H2BC5, CEP97, MTM1, PEX11A, ISY1-RAB43, LOC100506634, MIR7-1, NCAPG, CEP76, SRP54, GON7, TIMM10B, RLIM, SEMA4D, SNORD54, PLEKHM1, TIMM29, MIR3654, SPIDR, CREG1, RBM18, UBOX5, ZNF510, ZSCAN16, GABPB2,
C1orf56, SMIM7, SOS2, CHRNE, RNF135, SNURF, MRFAP1L1, AURKAP1, FMC1, RCOR1, FMR1-AS1, ARF6, TIGD1, VMA21, MED29, RPGR, LOC100505716, KRT10, MDM4, TRAPPC2, MTF1, TRIM34, FICD, RBMX2
